# purine ribonucleotide catabolic process

Organism: Bos taurus
Source: Gene Ontology annotations
Aspect: biological process
Evidence codes: IBA biological aspect of ancestor; IEA electronic annotation; ISS sequence or structural similarity

The chemical reactions and pathways resulting in the breakdown of a purine ribonucleotide, a compound consisting of ribonucleoside (a purine base linked to a ribose sugar) esterified with a phosphate group at either the 3' or 5'-hydroxyl group of the sugar.

Genes annotated directly (4):
- A0A3Q1MQJ9: involved in, IBA
- HINT1 (histidine triad nucleotide binding protein 1): involved in, ISS; IBA
- NT5C2 (5'-nucleotidase, cytosolic II): involved in, IBA
- PDE2A (phosphodiesterase 2A): involved in, IEA

Further genes annotated to more specific terms (45):
ALDOC, E1B959, ADA, PGK1, ALDOA, GDA, PDE8B, PFKFB2, PGAM1, ADPGK, PDE4C, PDE5A, HK2, ENO2, PFKP, HK1, PDE4A, HKDC1, UCP2, HPRT1, GAPDH, LOC112447087, TPI1, PFKM, PGAM2,
PKLR, GCK, PGK2, GPI, ALDOB, PFKL, ENO4, GAPDHS, AMPD3, ENO1, ENO3, NT5C1A, PDE8A, URAD, NT5E, HK3, BPGM, NUDT18, PKM, PDE9A

Identifier: GO:0009154
Synonyms: purine ribonucleotide breakdown; purine ribonucleotide catabolism; purine ribonucleotide degradation
Parent terms: is a purine nucleotide catabolic process; is a purine ribonucleotide metabolic process; is a ribonucleotide catabolic process
Child terms with annotated genes: AMP catabolic process (5); cAMP catabolic process (4); IMP catabolic process (2); ADP catabolic process (32); GMP catabolic process (4); cGMP catabolic process (3); GDP catabolic process (1)
